Organism: Sus scrofa
Source: Gene Ontology annotations
Aspect: molecular function
Evidence codes: IBA biological aspect of ancestor; IEA electronic annotation

Genes annotated directly (2):
- DHDDS (dehydrodolichyl diphosphate synthase subunit): contributes to, IBA; IEA | enables, IEA
- NUS1 (NUS1 dehydrodolichyl diphosphate synthase subunit): contributes to, IBA | enables, IEA

GO term: ditrans,polycis-polyprenyl diphosphate synthase [(2E,6E)-farnesyl diphosphate specific] activity
Catalysis of the reaction: (2E,6E)-farnesyl diphosphate + n isopentenyl diphosphate = a di-trans,poly-cis-polyprenyl diphosphate + n diphosphate.
Identifier: GO:0045547
Synonyms: dehydrodolichyl diphosphate synthase activity
Parent terms: is a prenyl diphosphate synthase activity
